retina homeostasis
Bos taurus, Gene Ontology annotations

A tissue homeostatic process involved in the maintenance of an internal equilibrium within the retina of the eye, including control of cellular proliferation and death and control of metabolic function.

Identifier: GO:0001895
Parent terms: is a tissue homeostasis
Child terms with annotated genes: photoreceptor cell maintenance (19)
Aspect: biological process
Evidence codes: IBA biological aspect of ancestor; IEA electronic annotation; ISS sequence or structural similarity

Genes annotated directly (3):
- CNGB1 (cyclic nucleotide gated channel subunit beta 1): involved in, IEA; IBA
- SLC28A2 (solute carrier family 28 member 2): involved in, IBA
- SOD1 (superoxide dismutase 1): involved in, ISS

Genes annotated directly: involved in, IEA (4):
TULP1, CRB2, RPE65, POC1B

Further genes annotated to more specific terms (18):
NPHP3, RP1L1, USH1C, SLC2A1, CDHR1, CLRN1, DRAM2, RP1, PROM1, ADGRV1, USH1G, TMEM216, NXNL1, CDH23, USP45, NXNL2, PCDH15, BBS1
